Gene list: hsp40
Organism: Homo sapiens
Source: Harmonizome dataset GeneRIF Biological Term Annotations
Set type: biological term
Association: gene-biological term associations from literature-supported statements describing functions of genes
Measurement: association by literature curation

Genes (23):
- CFTR (CF transmembrane conductance regulator)
- CHEK1 (checkpoint kinase 1)
- DNAJA1 (DnaJ heat shock protein family (Hsp40) member A1)
- DNAJA2 (DnaJ heat shock protein family (Hsp40) member A2)
- DNAJB1 (DnaJ heat shock protein family (Hsp40) member B1)
- DNAJB11 (DnaJ heat shock protein family (Hsp40) member B11)
- DNAJB1P1 (DNAJB1 pseudogene 1)
- DNAJB4 (DnaJ heat shock protein family (Hsp40) member B4)
- DNAJB6 (DnaJ heat shock protein family (Hsp40) member B6)
- EIF2AK2 (eukaryotic translation initiation factor 2 alpha kinase 2)
- HSP90AA1 (heat shock protein 90 alpha family class A member 1)
- HSPA1A (heat shock protein family A (Hsp70) member 1A)
- HSPA4 (heat shock protein family A (Hsp70) member 4)
- HSPA4L (heat shock protein family A (Hsp70) member 4 like)
- HSPA6 (heat shock protein family A (Hsp70) member 6)
- HSPBP1 (HSPA (Hsp70) binding protein 1)
- HTT (huntingtin)
- KCNH2 (potassium voltage-gated channel subfamily H member 2)
- PABPN1 (poly(A) binding protein nuclear 1)
- PKM (pyruvate kinase M1/2)
- SNCA (synuclein alpha)
- SOD1 (superoxide dismutase 1)
- TTC1 (tetratricopeptide repeat domain 1)
